# central conducting lymphatic anomaly

Organism: Homo sapiens
Source: Alliance of Genome Resources disease annotations
Evidence codes: IAGP association of genotype and phenotype; IEA electronic annotation

A lymphatic system disease that is characterized by dysfunction of the thoracic duct or cisterna chyli, leading to a retrograde flux of lymphatic fluid or abnormal drainage of lymphatic fluid and that has material basis in heterozygous mutation in the EPHB4 gene on chromosome 7q22.

Associated genes (2):
- EPHB4 (EPH receptor B4): implicated, IAGP
- MDFIC (MyoD family inhibitor domain containing): implicated via orthology, IEA based on Mdfic (Mmu)

Identifier: DOID:0081030
Synonyms: central conduction lymphatic anomaly; HFASD; LMPHM7; lymphatic malformation 7; nonimmune hydrops fetalis and/or atrial septal defect
Parent terms: is a hereditary lymphedema; is a autosomal dominant disease; is a atrial heart septal defect; is a Hydrops Fetalis
